TGM1 (Homo sapiens): relations recorded in curated interaction databases

TGM1 interacts with ACADL (IntAct/BioGRID) [PMID 32296183]; ADH1C (BioGRID) [PMID 33961781]; AGPAT1 (BioGRID) [PMID 33961781]; AIRE (IntAct/BioGRID) [PMID 28514442, 33961781]; ALDH3A1 (BioGRID) [PMID 33961781]; ALOX12B (IntAct) [PMID 22622417]; ALOXE3 (IntAct) [PMID 22622417]; ALPP (IntAct/BioGRID) [PMID 32296183]; AMTN (BioGRID) [PMID 33961781]; APEX1 (BioGRID) [PMID 28986522]; APIP (BioGRID) [PMID 33961781]; APTX (BioGRID) [PMID 33961781]; ARHGAP24 (BioGRID) [PMID 36168627]; ASCL1 (BioGRID) [PMID 33961781]; ATP6AP2 (BioGRID) [PMID 33961781]; B3GALNT1 (IntAct/BioGRID) [PMID 26186194, 28514442, 33961781]; BMI1 (BioGRID) [PMID 24457600]; C18orf21 (BioGRID) [PMID 33961781]; C1QTNF1 (IntAct/BioGRID) [PMID 32296183]; C1orf35 (BioGRID) [PMID 33961781]; CASP6 (IntAct) [PMID 32814053]; CCDC103 (IntAct/BioGRID) [PMID 28514442, 33961781]; CCDC51 (IntAct/BioGRID) [PMID 26186194, 28514442, 33961781]; CCNC (BioGRID) [PMID 33961781]; CCNF (BioGRID) [PMID 36114006].
TGM1 interacts with CCR1 (BioGRID) [PMID 33961781]; CD274 (BioGRID) [PMID 32941674]; CDK15 (IntAct/BioGRID) [PMID 28514442, 33961781]; CDKL3 (IntAct/BioGRID) [PMID 32707033]; CFAP298 (IntAct/BioGRID) [PMID 26186194, 28514442, 33961781]; CNNM3 (IntAct/BioGRID) [PMID 32296183]; CRCT1 (IntAct/BioGRID) [PMID 32296183]; CREBBP (BioGRID) [PMID 33961781]; CSGALNACT1 (BioGRID) [PMID 33961781]; CSTF3 (BioGRID) [PMID 33961781]; CXCL16 (BioGRID) [PMID 32296183]; CYLD (BioGRID) [PMID 27591049]; DBNL (BioGRID) [PMID 33961781]; DDX19B (IntAct/BioGRID) [PMID 26186194, 28514442]; DDX39B (BioGRID) [PMID 32989256]; DDX3X (BioGRID) [PMID 34445801]; DEFB106A (BioGRID) [PMID 33961781]; DEFB106B (BioGRID) [PMID 33961781]; DKK2 (BioGRID) [PMID 33961781]; DNM1L (BioGRID) [PMID 33961781]; DNM3 (BioGRID) [PMID 33961781]; DOCK2 (IntAct/BioGRID) [PMID 32296183]; DPPA4 (IntAct/BioGRID) [PMID 26186194, 28514442, 33961781]; DYRK3 (IntAct/BioGRID) [PMID 32707033]; E2F6 (BioGRID) [PMID 33961781].
TGM1 interacts with EBF2 (BioGRID) [PMID 33961781]; EDC4 (BioGRID) [PMID 33961781]; EIF4E2 (BioGRID) [PMID 33961781]; EIF4G2 (BioGRID) [PMID 33961781]; EIF4G3 (BioGRID) [PMID 33961781]; ERCC3 (BioGRID) [PMID 33961781]; FAM153B (BioGRID) [PMID 33961781]; FANCD2 (BioGRID) [PMID 31180492]; FANCG (BioGRID) [PMID 33961781]; FASTK (IntAct/BioGRID) [PMID 32707033]; FCRL5 (IntAct/BioGRID) [PMID 28514442]; FEN1 (BioGRID) [PMID 33961781]; FGL1 (BioGRID) [PMID 33961781]; FNBP4 (BioGRID) [PMID 33961781]; FNDC5 (BioGRID) [PMID 33961781]; FTH1 (IntAct/BioGRID) [PMID 28514442, 33961781]; GABARAPL1 (IntAct) [PMID 20562859]; GABARAPL2 (IntAct) [PMID 20562859]; GABPA (BioGRID) [PMID 33961781]; GALNT9 (BioGRID) [PMID 33961781]; GIGYF2 (BioGRID) [PMID 33961781]; GLS (BioGRID) [PMID 33961781]; GMCL1 (IntAct/BioGRID) [PMID 26186194, 28514442, 33961781]; GOT1 (BioGRID) [PMID 33961781]; GPANK1 (IntAct/BioGRID) [PMID 26186194, 28514442, 33961781].
TGM1 interacts with GPATCH2L (BioGRID) [PMID 33961781]; GSTP1 (IntAct/BioGRID) [PMID 32296183]; HCN1 (BioGRID) [PMID 33961781]; HES4 (BioGRID) [PMID 33961781]; HGS (BioGRID) [PMID 33961781]; HSPA1A (BioGRID) [PMID 32687490]; HSPA1B (BioGRID) [PMID 32687490]; HSPA7 (BioGRID) [PMID 32687490]; HSPA8 (BioGRID) [PMID 32687490]; HSPB1 (HPRD) [PMID 12100179]; IFI30 (IntAct/BioGRID) [PMID 32296183]; IFNA4 (BioGRID) [PMID 33961781]; IGSF8 (IntAct/BioGRID) [PMID 32296183]; ITGB4 (IntAct/BioGRID) [PMID 32296183]; ITLN2 (BioGRID) [PMID 33961781]; JOSD1 (IntAct/BioGRID) [PMID 32296183]; KDELR2 (BioGRID) [PMID 33961781]; KLHL11 (BioGRID) [PMID 33961781]; KRAS (BioGRID) [PMID 30639242]; KRTAP4-12 (IntAct/BioGRID) [PMID 32296183]; KRTAP5-9 (IntAct/BioGRID) [PMID 32296183]; L2HGDH (IntAct/BioGRID) [PMID 26186194, 28514442, 33961781]; LAMP2 (IntAct) [PMID 32814053]; LCE1B (IntAct/BioGRID) [PMID 32296183]; LCE1E (IntAct/BioGRID) [PMID 32296183].
TGM1 interacts with LCE3A (IntAct/BioGRID) [PMID 32296183]; LCE4A (IntAct/BioGRID) [PMID 32296183]; LOXL2 (BioGRID) [PMID 31409639]; MAP3K6 (IntAct/BioGRID) [PMID 32707033]; MBD4 (BioGRID) [PMID 33961781]; MBNL1 (BioGRID) [PMID 33961781]; MCM2 (BioGRID) [PMID 25963833]; MDK (HPRD) [PMID 9384573]; MID1IP1 (BioGRID) [PMID 33961781]; MOGAT3 (BioGRID) [PMID 33961781]; MPI (IntAct/BioGRID) [PMID 26186194, 28514442, 33961781]; MRPL38 (BioGRID) [PMID 33961781]; MSTO1 (BioGRID) [PMID 33961781]; MYC (BioGRID) [PMID 29467282]; MYCBPAP (BioGRID) [PMID 33961781]; MYCN (BioGRID) [PMID 35013218]; MYPOP (IntAct/BioGRID) [PMID 32296183]; NDST2 (BioGRID) [PMID 33961781]; NDUFS5 (BioGRID) [PMID 33961781]; NECTIN2 (IntAct/BioGRID) [PMID 32296183]; NELFA (BioGRID) [PMID 33961781]; NFAM1 (BioGRID) [PMID 33961781]; NFX1 (BioGRID) [PMID 31059266]; NONO (IntAct/BioGRID) [PMID 28514442, 33961781]; NPPA (IntAct/BioGRID) [PMID 28514442, 33961781].
TGM1 interacts with NT5C1A (BioGRID) [PMID 33961781]; NTRK1 (BioGRID) [PMID 25921289]; NUBP2 (IntAct/BioGRID) [PMID 32296183]; NUDT3 (BioGRID) [PMID 33961781]; OR2A4 (BioGRID) [PMID 33961781]; OXSR1 (BioGRID) [PMID 33961781]; PABIR2 (BioGRID) [PMID 33961781]; PCP4 (BioGRID) [PMID 33961781]; PDE4DIP (IntAct/BioGRID) [PMID 28514442, 33961781]; PHF11 (BioGRID) [PMID 33961781]; PI4KA (IntAct/BioGRID) [PMID 28514442]; PI4KAP1 (BioGRID) [PMID 33961781]; PIGT (BioGRID) [PMID 33961781]; PINK1 (BioGRID) [PMID 33961781]; PLAAT4 (BIND/HPRD) [PMID 15846304]; PLCG1 (BioGRID) [PMID 33961781]; PLCZ1 (BioGRID) [PMID 33961781]; PLD5 (BioGRID) [PMID 33961781]; POU2F1 (BioGRID) [PMID 33961781]; PPP1R8 (BioGRID) [PMID 33961781]; PPP2R2B (BioGRID) [PMID 33961781]; PRKAG1 (IntAct/BioGRID) [PMID 32707033]; PRPF40A (IntAct) [PMID 32814053]; PRSS16 (BioGRID) [PMID 33961781]; PTDSS1 (BioGRID) [PMID 33961781].
TGM1 interacts with PTK2 (BioGRID) [PMID 33961781]; QKI (BioGRID) [PMID 33961781]; QRICH1 (BioGRID) [PMID 33961781]; QSER1 (BioGRID) [PMID 33961781]; RAVER1 (BioGRID) [PMID 33961781]; RBFOX1 (BioGRID) [PMID 33961781]; RBM12 (BioGRID) [PMID 33961781]; RFX1 (BioGRID) [PMID 33961781]; RHBDD1 (BioGRID) [PMID 33961781]; RIN3 (IntAct/BioGRID) [PMID 25814554]; RIPPLY3 (BioGRID) [PMID 33961781]; RNF115 (BioGRID) [PMID 33961781]; RNF8 (BioGRID) [PMID 35831895]; RPRD1A (BioGRID) [PMID 33961781]; RPS19BP1 (BioGRID) [PMID 33961781]; RTCA (BioGRID) [PMID 33961781]; SARAF (BioGRID) [PMID 33961781]; SATB2 (BioGRID) [PMID 33961781]; SCARF1 (IntAct/BioGRID) [PMID 32296183]; SCML2 (BioGRID) [PMID 33961781]; SCYL2 (BioGRID) [PMID 33961781]; SEC23IP (BioGRID) [PMID 33961781]; SEMG1 (HPRD) [PMID 9523691]; SEMG2 (HPRD) [PMID 9523691]; SFR1 (BioGRID) [PMID 33961781].
TGM1 interacts with SH2D3A (BioGRID) [PMID 33961781]; SH3GLB1 (IntAct) [PMID 32814053]; SLC25A6 (BioGRID) [PMID 33961781]; SLC37A4 (BioGRID) [PMID 33961781]; SLCO6A1 (IntAct/BioGRID) [PMID 28514442, 33961781]; SMG7 (BioGRID) [PMID 33961781]; SNCA (BioGRID) [PMID 19651786]; SNX27 (BioGRID) [PMID 33961781]; SRRT (BioGRID) [PMID 33961781]; SSUH2 (BioGRID) [PMID 33961781]; ST6GALNAC6 (BioGRID) [PMID 33961781]; ST7 (BioGRID) [PMID 33961781]; ST8SIA1 (BioGRID) [PMID 33961781]; STAM (BioGRID) [PMID 33961781]; STK11 (BioGRID) [PMID 33961781]; STX17 (BioGRID) [PMID 33961781]; SULT4A1 (IntAct/BioGRID) [PMID 32296183]; TACC2 (BioGRID) [PMID 32296183]; TAF15 (BioGRID) [PMID 29884807]; TBC1D22B (IntAct/BioGRID) [PMID 28514442, 33961781]; TBL1XR1 (BioGRID) [PMID 33961781]; TBPL1 (BioGRID) [PMID 33961781]; TCTN3 (IntAct/BioGRID) [PMID 26186194, 28514442]; TEAD2 (IntAct/BioGRID) [PMID 25609649]; TEFM (BioGRID) [PMID 33961781].
TGM1 interacts with THAP10 (BioGRID) [PMID 33961781]; THAP11 (BioGRID) [PMID 33961781]; THAP4 (BioGRID) [PMID 33961781]; THUMPD3 (BioGRID) [PMID 33961781]; TLN1 (BioGRID) [PMID 33961781]; TNFAIP3 (BioGRID) [PMID 33961781]; TNIP1 (BioGRID) [PMID 36898370]; TRAPPC14 (IntAct/BioGRID) [PMID 32296183]; TRIM25 (BioGRID) [PMID 29117863]; TRPC4AP (BioGRID) [PMID 37689310]; TSPAN6 (BioGRID) [PMID 33961781]; UBE2T (BioGRID) [PMID 33961781]; UBP1 (BioGRID) [PMID 33961781]; UNG (BioGRID) [PMID 33961781]; UPK1A (BioGRID) [PMID 33961781]; VASN (IntAct/BioGRID) [PMID 32296183]; VSTM4 (IntAct/BioGRID) [PMID 32296183]; YAP1 (BioGRID) [PMID 33961781]; ZC3HC1 (BioGRID) [PMID 33961781]; ZIC1 (IntAct/BioGRID) [PMID 28514442, 33961781]; ZNF154 (BioGRID) [PMID 33961781]; ZNF550 (BioGRID) [PMID 33961781]; ZNF598 (BioGRID) [PMID 33961781]; ZRANB1 (BioGRID) [PMID 35944360]; ZSCAN12 (IntAct/BioGRID) [PMID 28514442, 33961781].
TGM1 interacts with ZUP1 (BioGRID) [PMID 29563501].